Organism: Sus scrofa
Source: Gene Ontology annotations
Aspect: cellular component
Evidence codes: IBA biological aspect of ancestor; IEA electronic annotation; ISS sequence or structural similarity

Genes annotated directly (4):
- RMDN2 (regulator of microtubule dynamics 2): is active in, IBA
- RAE1 (ribonucleic acid export 1): located in, ISS; IEA
- NIN (ninein): is active in, IBA
- AURKA (aurora kinase A): located in, ISS

Genes annotated directly: is active in, IBA | located in, IEA (4):
MAP10, NUMA1, SACK1D, RMDN3

Genes annotated directly: located in, IEA (18):
GIT1, KATNA1, SMC3, SMC6, PLK1, CDK5RAP2, TNKS, ASPM, STAG1, MAPKBP1, NSMCE1, FAM161A, HSF1, SPAG5, KIF20B, BCCIP, SMC1A, KAT5

Genes annotated directly: colocalizes with, IEA (4):
EML1, GPSM2, IK, MAD1L1

GO term: mitotic spindle pole
Either of the ends of a mitotic spindle, a spindle that forms as part of mitosis, where spindle microtubules are organized; usually contains a microtubule organizing center and accessory molecules, spindle microtubules and astral microtubules.
Identifier: GO:0097431
Parent terms: is a spindle pole; part of mitotic spindle
